Organism: Caenorhabditis elegans
Source: WormEnrichr library Coexpression Predicted GO Biological Process 2018
Set type: genes predicted for the term from their co-expression with genes already linked to it

Genes (90):
- dcr-1 (Death-promoting deoxyribonuclease)
- orc-1 (Origin recognition complex subunit 1)
- dscc-1 (Sister chromatid cohesion protein DCC1)
- gld-3 (Defective in germ line development protein 3)
- athp-2 (Bromodomain adjacent to zinc finger domain protein 1A)
- ints-2 (INTegrator complex Subunit homolog)
- apr-1 (Adenomatous polyposis coli protein;Adenomatous polyposis coli protein-related protein 1)
- ztf-8 (C2H2-type domain-containing protein)
- hira-1 (Protein HIRA;Protein HIRA-like C-terminal domain-containing protein)
- wee-1.3 (Membrane-associated tyrosine- and threonine-specific cdc2-inhibitory kinase wee-1.3)
- ani-1 (Anillin-like protein 1)
- plk-1 (Serine/threonine-protein kinase plk-1)
- nmy-2 (Myosin-11)
- hcp-6 (Condensin-2 complex subunit hcp-6)
- mcm-7 (DNA replication licensing factor MCM7)
- rrf-3 (RNA-directed RNA polymerase)
- npp-14 (Nuclear pore complex protein 14)
- mre-11 (Double-strand break repair protein mre-11)
- ced-9 (Apoptosis regulator ced-9)
- klp-19 (Kinesin-like protein klp-19)
- sin-3 (Paired amphipathic helix protein sin-3)
- polq-1 (DNA polymerase theta)
- scc-1 (Sister chromatid cohesion protein 1)
- tim-1 (Protein timeless homolog)
- chk-1 (Serine/threonine-protein kinase chk-1)
- htp-3 (HORMA domain-containing protein)
- zen-4 (Kinesin-like protein)
- rga-3 (Rho-GAP domain-containing protein)
- pole-1 (DNA polymerase epsilon catalytic subunit)
- aap-1 (SH2 domain-containing protein)
- drsh-1 (Ribonuclease 3)
- clk-2 (Telomere length regulation protein clk-2)
- met-2 (Histone-lysine N-methyltransferase met-2)
- zyg-9 (Zygote defective protein 9)
- smc-4 (Structural maintenance of chromosomes protein 4)
- mes-4 (Histone-lysine N-methyltransferase mes-4)
- msh-2 (DNA mismatch repair proteins mutS family domain-containing protein)
- gon-14 (HAT C-terminal dimerization domain-containing protein)
- hrde-1 (Argonaute protein hrde-1)
- him-17 (High Incidence of Males (increased X chromosome loss))
- spr-5 (Lysine-specific histone demethylase 1)
- hsr-9 (Protein hsr-9)
- cku-70 (Ku domain-containing protein)
- bmk-1 (Kinesin-like protein)
- mel-28 (Protein mel-28)
- rod-1 (Kinetochore-associated protein rod-1)
- ego-1 (RNA-directed RNA polymerase)
- mcm-4 (DNA replication licensing factor mcm-4)
- hcp-1 (HoloCentric chromosome binding Protein)
- emb-5 (Suppressor of Ty 6 homolog)
- sep-1 (Separin homolog sep-1)
- smgl-2 (ATP-dependent RNA helicase DHX34)
- top-2 (DNA topoisomerase 2 top-2)
- him-1 (Structural maintenance of chromosomes protein 1)
- npp-6 (NUP160 middle TPR domain-containing protein)
- npp-3 (Nuclear Pore complex Protein)
- aspm-1 (Calponin-homology (CH) domain-containing protein)
- pold-1 (DNA polymerase delta catalytic subunit)
- mut-7 (Exonuclease mut-7)
- glp-1 (glp-1/Notch intracellular domain)
- F52C6.3 (Ubiquitin-like domain-containing protein)
- gon-4 (GON-4-like protein)
- srgp-1 (Rho-GAP domain-containing protein)
- npp-21 (TPR_MLP1_2 domain-containing protein)
- K12D12.5 (RNase H domain-containing protein)
- npp-8 (Nucleoporin Nup133/Nup155-like C-terminal domain-containing protein;Nucleoporin Nup133/Nup155-like N-terminal domain-containing protein;Nucleoporin_N domain-containing protein)
- nasp-2 (Tetratricopeptide SHNi-TPR domain-containing protein)
- lex-1 (Tat-binding homolog 7)
- dna-2 (DNA replication ATP-dependent helicase/nuclease DNA2)
- npp-10 (Nuclear pore complex protein Nup98)
- spd-1 (Protein regulator of cytokinesis 1)
- icp-1 (Inner centromere protein ARK-binding domain-containing protein)
- trr-1 (Transcription-associated protein 1)
- msh-6 (DNA mismatch repair protein)
- him-6 (RecQ-like DNA helicase blm-1)
- cyk-4 (Rac GTPase-activating protein 1)
- lin-54 (CRC domain-containing protein;Protein lin-54)
- ubr-5 (E3 ubiquitin-protein ligase UBR5)
- spd-5 (Spindle-defective protein 5)
- rtel-1 (Regulator of telomere elongation helicase 1 homolog)
- mcm-10 (Protein MCM10 homolog)
- unc-71 (Disintegrin and metalloproteinase domain-containing protein unc-71)
- isw-1 (Chromatin-remodeling complex ATPase chain isw-1)
- fcd-2 (FANCD2)
- nos-1 (Nanos-type domain-containing protein)
- pig-1 (Maternal embryonic leucine zipper kinase)
- hcp-4 (HoloCentric chromosome binding Protein)
- tbcd-1 (Tubulin-specific chaperone D)
- rcor-1 (REST corepressor rcor-1)
- npp-15 (Nuclear pore complex protein 15)

Gene list: anaphase-promoting complex-dependent catabolic process (GO:0031145)
